Organism: Homo sapiens
Source: Enrichr library Enrichr Submissions TF-Gene Coocurrence
Set type: genes that most often occur with a transcription factor in gene lists submitted by users
Resource: http://amp.pharm.mssm.edu/Enrichr

Genes (299):
ABCA1, ADAMTS1, ADCY1, ADCY2, ADCY8, ADGRL2, ADM, ALCAM, ALDH1A1, ANK1, ANK2, ANK3, ANKS1B, ANXA1, AR, ARAP2, ATP1A2, ATP1B1, AURKB, BASP1, BCL11A, BDNF, BHLHE40, BMP2, CA2,
CACNA1A, CACNA2D1, CADM1, CADM2, CADPS2, CAMK2N1, CCN1, CCN2, CCN3, CCND2, CDH11, CDH13, CDH19, CDH2, CDH4, CDH6, CDKN1A, CELF2, CELSR1, CHD6, CHEK2, CHL1, CHRDL1, CHRM3, CNR1,
CNTN1, CNTNAP2, CPAMD8, CRIM1, CTNND2, CUX2, CXCL10, CXCL12, CXCL14, CYP26B1, CYRIA, DACH1, DCLK1, DDAH1, DDR2, DIO2, DLC1, DLG2, DLGAP1, DPYSL2, DPYSL3, DUSP1, DUSP6, EBF1, EDIL3,
EDNRB, EFEMP1, EFNA5, EFNB2, EGR1, EGR2, EGR3, ELAVL2, ENC1, ENPP2, EPHA3, EPHA4, EPHA5, EPHA7, ESRRG, ETV1, ETV5, EYA1, FAT3, FGFR1, FGFR2, FGFR3, FLRT2, FOS, FOSB,
FOXP2, FUT9, FZD9, GABRB2, GABRB3, GAP43, GAS7, GEM, GJA1, GLI3, GNAO1, GPC6, GPM6A, GRIA2, GRIA3, GRIK2, HDAC9, HEY2, HHAT, HLF, HOOK1, HOOK2, ID2, ID4, IGF1,
IGFBP3, IGFBP5, INHBA, ITGB8, JUN, KALRN, KCNB1, KCNMA1, KCNQ5, KHDRBS3, KIF5C, KIT, KITLG, KLF4, LGALS12, LHFPL3, LOXL2, LPAR1, LPL, LRATD1, LRIG1, LRRC4C, LSAMP, MAF, MAFB,
MAP1B, MEF2C, MEIS2, MET, MGLL, MGP, MLF2, MMP16, MRTFA, NCALD, NCAM1, NCAM2, NCOA3, NEGR1, NELL2, NFIA, NFIB, NLGN1, NPAS3, NPTX1, NPTX2, NR2F1, NR2F2, NR3C1, NR4A1,
NR4A2, NR4A3, NRCAM, NRN1, NRXN1, NRXN3, NTM, NTN1, NTRK2, OLFM1, OPCML, PAEP, PAPPA, PBX1, PCDH10, PCDH17, PCDH7, PCDH9, PCDHB16, PDE10A, PDE4B, PDE4D, PDE7B, PDZD2, PDZRN3,
PIK3R1, PKN1, PLCB1, PLK2, PLPP3, PLXDC2, PLXNA2, PLXNA4, POU3F2, PPARGC1A, PPP2R2B, PRDM1, PRG2, PRKCB, PRKG1, PTGS2, PTN, PTP4A3, PTPRD, PTPRT, PTPRZ1, PXDN, RARB, RBFOX1, RBMS3,
RCAN2, RELN, RGS16, RGS2, RGS4, RIMS2, RND3, ROBO1, ROBO2, RORA, RUNX1T1, S1PR1, SATB1, SATB2, SCG2, SCN8A, SEMA3A, SEMA3C, SEMA5A, SEMA6A, SEMA6D, SERPINB8, SERPINE2, SFRP1, SFRP2,
SGK1, SLC1A2, SLC1A3, SLC24A2, SLC4A4, SLC7A11, SLC8A1, SLIT2, SNAP25, SORBS2, SORCS1, SORL1, SOX11, SOX2, SOX5, SOX6, SOX9, SPARCL1, SPOCK1, SPP1, SPRY2, SULF1, SULF2, SYT1, TAC1,
TCF4, TENM1, TENM2, TGFB2, THBS1, THBS2, THRB, TIMP3, TINAGL1, TMEM47, TNC, TOX, TRIM9, TRPS1, TSHZ3, VCAM1, VCAN, VEGFA, VSIG2, ZBTB16, ZBTB20, ZEB2, ZFHX4, ZFPM2

Set: RORB
